Organism: Caenorhabditis elegans
Source: WormEnrichr library GO Biological Process AutoRIF
Set type: genes linked to the term through PubMed papers that mention both

Genes (19):
- ceh-20 (Homeobox protein ceh-20)
- ceh-24 (Homeobox protein ceh-24)
- ceh-34 (Homeobox protein ceh-34)
- cye-1 (G1/S-specific cyclin-E)
- div-1 (DNA polymerase alpha subunit B)
- egl-15 (Myoblast growth factor receptor egl-15;receptor protein-tyrosine kinase)
- end-1 (GATA-type domain-containing protein)
- end-3 (GATA-type domain-containing protein)
- fozi-1 (Formin-homology and zinc finger domains protein 1)
- hlh-8 (Twist-related protein)
- let-381 (Forkhead box protein F)
- mab-5 (Homeobox protein mab-5)
- mls-2 (Homeobox protein mls-2)
- pal-1 (Homeobox protein pal-1)
- pie-1 (Pharynx and intestine in excess protein 1)
- skn-1 (BZIP domain-containing protein;Protein skinhead-1)
- tbx-35 (T-box transcription factor tbx-35)
- tbx-43 (T-box domain-containing protein)
- unc-62 (Homeobox protein unc-62)

Set: regulation of mesodermal cell fate specification (GO:0042661)
